COR-L105
Homo sapiens, Enrichr library DepMap CRISPR GeneDependency CellLines 2023

Set type: genes whose CRISPR knockout reduces the fitness of a cancer cell line
Resource: https://depmap.org/

Genes (368):
TMEM41B, HEATR3, PARN, COG2, UQCRQ, GSTM4, OR1E2, ITGAV, MRE11, KRTDAP, MRPL15, POM121, LIAS, CRTC2, MRPS7, ABCD1, NACA2, OST4, UBIAD1, NUDT16L1, ATP5MC2, SAMD4B, PEX11B, BRAP, RANBP1,
UQCR11, EPOP, SPICE1, MRPL50, NAF1, SEC62, GDF1, TEFM, PEAR1, AIFM1, CIAO2A, AKIRIN1, POTEH, ESRRA, FAF2, CSH2, NMNAT1, PXN, UXS1, KEAP1, USP18, ICE2, SHOC2, DPM3, TAFAZZIN,
SSR2, RFC1, ZFAND5, MDM4, TRMT10C, UBE2H, NCKAP1, RTRAF, RGPD4, THUMPD1, ZC3H3, F3, SENP2, APOOL, UAP1, UBE2Q1, UBA6, SLC39A10, LEMD3, MDM2, AGAP9, NDUFS2, COXFA4, EAF1, RRP36,
TEKT4, PRKACG, RAB6A, RDM1, SHC1, MTRF1, MPV17L2, ZFC3H1, GOLGA6B, ZFP36L1, UGP2, MPDU1, KRTAP4-3, UCN, OR4N2, TKT, CCDC137, WDR26, TENT4B, PRRC2A, GLMN, BRMS1, CLK2, NEMF, GGNBP2,
F11R, RPS6KA4, PGPEP1, KLF16, NDUFA13, HSF1, ATP5PF, OR4K1, SETDB1, SLC2A1, GOLGA8M, RPL41, TUBG2, RHOC, AP1G2, SOWAHC, MRPL28, KMT2B, RHOA, ARF1, SAMD4A, CYC1, TBX1, TAF1D, IMPDH2,
ATP5MC1, PNISR, LLPH, CSDE1, TMEM167A, LTB4R2, POLR3D, BET1, TFAP4, PSME3, POLR1G, PIK3R4, NUP35, MRPS27, SPMAP1, TNS3, KCNJ9, LUC7L2, GNAQ, DPM2, MRPS15, ADRM1, GLRX5, CKS2, DDX19A,
ZBTB7A, TXNDC9, MIB1, ASF1B, FRAT2, ELOF1, TSLIG2, ERAL1, GPATCH1, DDX1, ZZZ3, KCNK7, METTL17, IPPK, SCYL1, CNTNAP3, POC1A, LSM14A, FANCM, FOSL1, CTDNEP1, EXOC2, ASCC3, LIN54, CNOT2,
ISCA1, MXRA7, HSPA13, DPY30, KIF14, WDR73, DUSP8, TDP2, SYNCRIP, ATXN10, YEATS2, GOLGA8N, ARHGAP27, HNRNPA1L2, NARS2, COA5, EFR3A, TIPARP, H3-4, MICOS10, YPEL1, KLHDC8A, HMGN1, LTB4R, PGM3,
KMT2E, FRG2C, REC8, TMSB10, ATP23, H3C11, KIF18B, MKRN1, PPCS, MRPL48, SMG8, PTDSS1, OTUB1, TPRKB, NDUFS1, FKBP8, HNF1B, ATP5MGL, AURKAIP1, TCERG1, ARMC10, MRPL9, FKBP1A, KRTAP10-9, WAPL,
PDCL3, IDH3A, PSPC1, NSMCE2, TNPO1, DHX35, SLC6A14, ACSL3, ANP32E, POU2F1, SLX9, NCOA4, MRPL12, MED7, CARM1, RPUSD3, DHX30, KRTAP10-1, BAP1, DIDO1, PTTG1, CIP2A, MICOS13, MPP3, CUL2,
REV3L, MOG, LRP5, TSFM, POLE4, LENG1, MRPS18B, HSD17B4, C1orf74, SSBP1, MT2A, CXXC1, HLA-DRA, ZNHIT1, RELA, HAPSTR1, ARID1A, LENG8, SETD5, PDCD5, NXT1, ATP5MG, MRPL40, PRKRIP1, PSRC1,
NME2, STXBP3, ZNF91, OR2AE1, ALX3, NPAS4, EGFR, NDUFV1, TBC1D28, DOLPP1, DDA1, RGP1, BRD2, NDUFB4, C1D, CASC3, PEX6, SPATA31A7, CA5A, SLIRP, NASP, KMT2C, GMNN, H1-2, ASH2L,
EIPR1, MCPH1, SLC33A1, PRDM10, RARS2, HNRNPA2B1, NFE2L3, SPTSSA, HAPLN2, YJEFN3, WAC, SMPD4, POLQ, CRK, ARPC2, ITPK1, TSHB, KHSRP, STX4, QRSL1, ORC3, MRPS25, UBE2Z, C18ORF21, COASY,
RBM10, TACC3, GOLGA8R, BRAT1, EIF4H, CEP85, CDK6, C11orf68, MBTD1, SCG5, LELP1, RNF181, XAGE3, NPB, HDAC2, PTK2, SNRNP48, MED10, UQCRB, RAD54L2, DNAJC2, PTOV1, H2AC7, ZC3H13, USP15,
NUP58, CTBP2, SREBF1, KDM8, P2RX3, MTRF1L, SNAP29, ARHGAP11A, TLN1, RAB30, LEMD2, SCNM1, MAP3K11, ITGB5, FERMT3, NKAPD1, NUP188, CHTF8
